ALX4 (ALX homeobox 4)
Homo sapiens, DoRothEA, low-confidence levels D and E

Confidence scale: A (highest, curated) to E (lowest, predicted from motifs or co-expression)

Confidence E, positive mode of regulation (432):
ANGPTL6, MYO3B, GFM1, PLXNC1, WWC2, GRWD1, LRIF1, KLHL34, FBXO45, STAG3, TRIM24, KANK1, MGAT4C, BCAR3, ZFHX3, TRIM6, WDHD1, NINL, RAX2, CCNB3, YIPF4, SLC26A10P, RABEP2, NKTR, KCNN3,
GJC1, ADCYAP1R1, NCALD, CARD10, VWF, CYLC2, ADCK1, BFAR, CT83, ODAPH, GRIK1, MYH4, ZNF107, NIPAL1, PSMG4, DBX1, LINC03041, HNF1B, OR5K2, SLCO6A1, BTN3A3, OPA3, PGBD5, MLXIP, SIGLEC10,
NBEA, GABRB3, WRN, KRTAP1-3, PPP2R5E, GPR150, MTHFD2L, TECTB, ST8SIA3, MYO18A, MTMR4, ACAD11, FAM163A, NCAPD2, PICALM, CCDC172, PTBP2, SLC5A12, TMED5, GPX8, AFAP1L2, ITGA7, PLD1, KBTBD11, ITGA11,
LDB1, LAIR1, ZNF213, STAP1, ANKS1A, CCDC8, GLI2, KRT1, SEC23A, BAZ1A, RABGAP1L, MED27, OR5B12, CHI3L1, CYLD, CDK13, PCMT1, DIO2, ANKRD49, LAMP1, LYG2, CXCL9, PPP1R10, DEFB114, TIMM21,
ABCC9, ADGRA2, GPM6B, LAIR2, FBXW10B, NCAM1, KIAA1217, CALN1, RIPK2, TENT4A, CCDC180, MARK3, PCCB, C9orf40, DDI2, GFI1, PFDN4, CYP19A1, HDAC9, ANKS4B, SLC11A2, ZNG1E, NTRK2, SREBF1, NDUFS1,
TFAP2D, NEK11, NONO, KRT74, MUC20, BTN3A1, SLC4A2, SHROOM3, MGST1, LRTM1, HNRNPR, CREBRF, TRRAP, VPS33B, RGS12, OC90, ALKAL2, MPP2, PCP2, RBMY1F, CDKN2C, CHRNA4, ADD1, KLHDC2, HEG1,
TCF4, TBX15, MT4, PCGF3, SPAG6, TUB, APLNR, TLR10, ALKBH5, RABGGTB, PDE7B, SMG1, KRT37, PCDH8, PIK3CG, ALG10B, CPED1, LBX1, FSTL1, RS1, DPY19L1, KLF14, DUS4L, ANKMY1, C1GALT1,
SMNDC1, PSME4, OGDH, KLHDC8A, WDR37, MARCKS, ELMO1, ZNF365, NT5DC3, CIMIP6, SLC35C1, SLCO1B3, FGF10, ITSN1, ADAM19, FRMD4A, MACROD2, ATP12A, ABCA13, HOOK1, BHLHE40, RNF13, MRPL22, ADAM2, TRIM51,
PTDSS1, NRBP1, NRXN2, LRRC74A, PCDHGA10, MEI4, VWA3B, LOXL1, KCNT2, THTPA, MAST4, TBC1D1, PTH2R, GRIA2, ZNF423, RHOXF1, CNTN5, TNIP3, RNF207, CHMP7, IFIT5, CDS1, CNTLN, COL4A6, KLHL12,
ZMYND8, GALNT14, IRX4, TBR1, LMAN2L, RCOR2, TMEM179, TIPRL, PCDHA9, ESCO2, MCTP1, DNAH3, CRIP1, PDE4D, FBLN7, SV2C, LCA5L, CNP, UBA5, DTNA, LRTM3, BHLHE22, C5orf63, IGSF10, FCER1A,
ALG10, FBN3, OR10X1, NATD1, PAXBP1, TRAF2, LINGO1, CCR6, ABCC4, LIX1, TMEM26, GLI1, ATP6AP1L, SCN1A, CHIC1, TSLIG3A, RGMB, MEDAG, ANAPC16, TBXA2R, SLCO1A2, GLOD4, NXF1, COPS5, RAB30,
MYO1H, MITF, ZNF155, MSANTD2, SNX3, DHRS7, CDK5, GCNT2, CHKB, WNK2, RPS23, DHX15, LINC03043, KCNH1, MIR1915HG, MRAP, LAMA3, LGALS8, CLCN5, FLNB, TPX2, NLGN2, TRA2A, ACTR3C, PANX3,
OSGEP, STK25, DNAJB14, LSP1, GALNT16, BTN3A2, ZBTB38, STARD13, MEOX2, INTS6, FAM149A, BRIP1, SLU7, SLC4A1AP, IRX5, RANBP9, ABTB3, DOCK10, ERVV-1, PPP1R12A, PRSS56, MRPS28, PRRC2B, CYFIP2, MYOCD,
COL10A1, PREPL, TLE4, GLYATL2, PDHA1, VEZT, DCLK3, KIF25, DIXDC1, CASZ1, OLFML2A, NOTCH3, CLLU1-AS1, ARMC3, MBNL1, MAB21L1, TMPRSS3, CDADC1, SYT12, NME4, MED15, FBXO15, CCDC121, GDF2, KATNIP,
GPN1, CEPT1, CD14, ERMARD, NRG3, SERTAD4, HMGA1, BMP5, MRPL51, DPY19L2, PHTF1, MARCHF11, MCM3AP, AFDN, FABP2, MTG1, PCLO, ITGAV, SSR1, EXD1, MYF6, HIKESHI, OSBPL1A, THAP1, RSPH9,
MIA2, PABIR2, MAT2B, DEXI, TBX19, TRIL, PTX4, PDE1A, MLLT10, LAMB1, AGAP2, FBXW10, ZBTB20, RNGTT, AZI2, EPS8, GPC6, KLHL29, MRC2, ATP7B, TNK2, FBXL22, POLR3B, MYO16, TES,
QTGAL, RUNX3, PALLD, KHDC3L, SERAC1, GLT8D1, UGP2, ELK4, BICDL2, MTHFS, OR2W1, RASGRP1, CMTM4, SENP2, GRM5, MEMO1, DEFB119, ADGB, INTS3, CFAP410, ATG7, CRMP1, CLIP1, CCNB1IP1, ECT2L,
FBXW7, BRCC3, CLEC17A, FOXD2, NTM, APEX1, KLF7
